Polymyositis
Homo sapiens, Harmonizome dataset DisGeNET Gene-Disease Associations

Link: https://www.disgenet.org/browser/0/1/0/C0085655
Set type: disease
Association: gene-disease associations curated from genetic association studies
Measurement: genetic association by data aggregation from genome-wide association and other genetic association studies

Genes (174):
NFKB1, SMN2, GTF2H1, ACR, PLAAT4, PROC, ROBO3, SF3B6, SUB1, NR3C1, GNLY, UTRN, S100B, PTGS2, CCN2, ERBB3, TP53, CCN1, IL15RA, S100A9, TIA1, HPGDS, SCN4A, TRIM33, SMAD2,
DCPS, IL3RA, FAM167A, CXCR4, DCTN4, CALD1, LAMTOR2, MMP1, CABIN1, CDKN2A, RIGI, PUF60, RPP14, SNRPN, HLA-DPB1, IL18, ADAM19, TLR9, TLR7, AGO2, IFNB1, IL6ST, IL1B, SMUG1, OPTN,
BEST1, TYK2, ALOX5, NUP62, IFNG, CD80, CXCL10, IFNA1, BLK, IL21R, AGER, FSD1, CD207, S100A11, MMP2, TIMP1, CLEC4C, CPM, TNFRSF1A, FSD1L, IL1A, CRP, CTLA4, IL15, GLIS3,
CD163, HMGB1, CD40, MEFV, IL2, SQSTM1, DAG1, CAMP, PTGS1, PMS1, CD68, MYH2, IL21, HLA-B, SNURF, HARS1, KARS1, CNTN2, MB, AIRE, DMD, HLA-DRB1, ISYNA1, CKLF, NT5C1A,
IL2RA, DNASE1L3, HGF, CCR7, POMC, TARDBP, TGFB1, MIP, IFIH1, IL1RAPL2, IL4, ADAM17, NOS2, CD28, VEGFA, NECAP2, DEFB103A, KHDRBS1, TERT, NFAT5, CCL21, HARS2, CYP27B1, STMN1, CCL17,
ELANE, FSCN1, CD86, ISG20, LILRB1, TLR4, CHI3L1, ACTN3, DYSF, SOCS3, CHIT1, TLR3, MYD88, HLA-DQA1, MMP9, PTPN22, TNFRSF1B, IFNA13, FOXP3, SLURP1, CCL22, IL17A, IL6, FABP3, CXCL12,
EXOSC9, CDK2AP2, TGM2, SOD1, PTPRC, RBM45, DEFB103B, IRF5, EXOSC10, CD40LG, GPT, CCL19, SDC1, HLA-C, RIT2, SMN1, MIF, IL22, CCL2, MMP7, NLRP3, TNFAIP3, TNF, CLCN1
